# positive regulation of tumor necrosis factor (ligand) superfamily member 11 production

Organism: Rattus norvegicus
Source: Gene Ontology annotations
Aspect: biological process
Evidence codes: IMP mutant phenotype; ISO sequence orthology

Any process that activates or increases the frequency, rate or extent of tumor necrosis factor (ligand) superfamily member 11 production.

Genes annotated directly (3):
- Adam8 (ADAM metallopeptidase domain 8): involved in, ISO
- Ccn1 (cellular communication network factor 1): involved in, IMP PMID:27653023
- Ifng (interferon gamma): involved in, ISO

Identifier: GO:2000309
Synonyms: positive regulation of RANKL production; positive regulation of TNFSF11 production
Parent terms: is a positive regulation of tumor necrosis factor superfamily cytokine production; is a regulation of tumor necrosis factor (ligand) superfamily member 11 production
Regulates: positively regulates tumor necrosis factor (ligand) superfamily member 11 production
